Phenotype: Fibular overgrowth
Species: Homo sapiens
Database: Human Phenotype Ontology gene annotations
Description: Relatively increased growth of the fibula compared to that of the tibia.
Identifier: HP:0003099
Synonyms: Overgrowth of calf bone
Parent terms: is a Abnormal fibula morphology
Child terms with annotated genes: Proximal fibular overgrowth (1)

Genes with this phenotype in their diseases (2):
- DDRGK1 (DDRGK domain containing 1): spondyloepimetaphyseal dysplasia, Shohat type (OMIM:602557); Spondyloepimetaphyseal dysplasia, Shohat type (ORPHA:93352, occasional)
- IHH (Indian hedgehog signaling molecule): acrocapitofemoral dysplasia (OMIM:607778)

Further genes annotated to more specific terms (1):
CANT1
